Organism: Rattus norvegicus
Source: Gene Ontology annotations
Aspect: molecular function
Evidence codes: ISO sequence orthology

Genes annotated directly (3):
- Bicd1 (BICD cargo adaptor 1): enables, ISO
- Pdcd6ip (programmed cell death 6 interacting protein): enables, ISO
- Phb1 (prohibitin 1): enables, ISO

GO term: proteinase activated receptor binding
Binding to a proteinase activated receptor.
Identifier: GO:0031871
Parent terms: is a G protein-coupled receptor binding
